Organism: Rattus norvegicus
Source: Wikipathways, Enrichment Map gene sets

Genes (32):
Rxrg, Rxrb, Nr1h3, Esrrb, Vdr, Ppara, Ppard, Thrb, Nr1i3, Nr1d2, Esrra, Nr5a2, Nr1i2, Hnf4a, Nr3c1, Nr5a1, Nr2f6, Rxra, Esr1, Pparg, Nr2c2, Nr2e1, Nr2f1, Nr1h2, Esr2,
Rarb, Nr4a2, Nr2f2, Rara, Thra, Rorc, Ror1

Pathway: Nuclear receptors
Identifier: WP217
